PRR20B (Homo sapiens): relations recorded in curated interaction databases

PRR20B interacts with ABI2 (BioGRID) [PMID 32296183]; ANKHD1 (BioGRID) [PMID 32296183]; ARID3B (BioGRID) [PMID 33961781]; ARID5A (BioGRID) [PMID 32296183]; ATF7IP (BioGRID) [PMID 28514442, 33961781]; ATXN1 (BioGRID) [PMID 25416956, 32296183]; BANP (BioGRID) [PMID 26871637, 32296183]; BCOR (BioGRID) [PMID 28514442]; BEND2 (BioGRID) [PMID 32296183]; BHLHE40 (BioGRID) [PMID 32296183]; BICRAL (BioGRID) [PMID 32296183]; C10orf55 (BioGRID) [PMID 32296183]; C1QBP (BioGRID) [PMID 28514442, 33961781]; C1orf94 (BioGRID) [PMID 25416956, 32296183]; C3orf36 (BioGRID) [PMID 32296183]; CABP2 (BioGRID) [PMID 32296183]; CCNK (BioGRID) [PMID 32296183]; CDC37 (BioGRID) [PMID 32296183]; CELF4 (BioGRID) [PMID 32296183]; CREB1 (BioGRID) [PMID 28514442]; DAB1 (BioGRID) [PMID 25416956]; DAZAP2 (BioGRID) [PMID 25416956, 32296183]; DMRT3 (BioGRID) [PMID 32296183]; DVL3 (BioGRID) [PMID 32296183]; EIF4ENIF1 (BioGRID) [PMID 32296183].
PRR20B interacts with ESRP1 (BioGRID) [PMID 32296183]; FAM168A (BioGRID) [PMID 25416956, 32296183]; FAM222B (BioGRID) [PMID 32296183]; FAM9A (BioGRID) [PMID 32296183]; FOXH1 (BioGRID) [PMID 32296183]; FOXP3 (BioGRID) [PMID 25416956, 25910212, 29892012, 32296183]; GATA2 (BioGRID) [PMID 25416956]; GLIS2 (BioGRID) [PMID 32296183]; GTF2A1 (BioGRID) [PMID 32296183]; GTF3C2 (BioGRID) [PMID 28514442, 33961781]; HIVEP1 (BioGRID) [PMID 32296183]; HLX (BioGRID) [PMID 32296183]; HYPK (BioGRID) [PMID 32296183]; KRTAP19-1 (BioGRID) [PMID 32296183]; KRTAP19-5 (BioGRID) [PMID 32296183]; LASP1 (BioGRID) [PMID 32296183]; LRIF1 (BioGRID) [PMID 28514442, 33961781]; MAGED1 (BioGRID) [PMID 32296183]; MBNL3 (BioGRID) [PMID 32296183]; NAA38 (BioGRID) [PMID 25416956]; NCK2 (BioGRID) [PMID 25416956, 32296183]; NEDD9 (BioGRID) [PMID 25416956]; NFYC (BioGRID) [PMID 28514442, 32296183, 33961781]; NOTCH3 (BioGRID) [PMID 32296183]; NSUN2 (BioGRID) [PMID 28514442].
PRR20B interacts with NTAQ1 (BioGRID) [PMID 32296183]; OXER1 (BioGRID) [PMID 32296183]; PATZ1 (BioGRID) [PMID 32296183]; PCGF6 (BioGRID) [PMID 33961781]; PHF1 (BioGRID) [PMID 32296183]; PITX1 (BioGRID) [PMID 24722188, 32296183]; POGZ (BioGRID) [PMID 25416956, 32296183]; POU2F1 (BioGRID) [PMID 28514442, 32296183, 33961781]; POU6F2 (BioGRID) [PMID 32296183]; PRR20A (BioGRID) [PMID 32296183]; PRR20C (BioGRID) [PMID 32296183]; PRR20D (BioGRID) [PMID 32296183]; PRR20E (BioGRID) [PMID 32296183]; PRR34 (BioGRID) [PMID 32296183]; PRR35 (BioGRID) [PMID 32296183]; PTTG2 (BioGRID) [PMID 32296183]; RBFOX1 (BioGRID) [PMID 24722188]; RBM10 (BioGRID) [PMID 26871637]; RBM23 (BioGRID) [PMID 32296183]; RBM42 (BioGRID) [PMID 32296183]; RBPMS (BioGRID) [PMID 25416956, 32296183]; RBPMS2 (BioGRID) [PMID 32296183]; RHOXF2 (BioGRID) [PMID 32296183]; RIPPLY1 (BioGRID) [PMID 32296183]; RNF4 (BioGRID) [PMID 32296183].
PRR20B interacts with ROR2 (BioGRID) [PMID 25416956, 32296183]; SAMD11 (BioGRID) [PMID 28514442, 32296183, 33961781]; SELENOV (BioGRID) [PMID 25416956]; SETD5 (BioGRID) [PMID 28514442, 33961781]; SH3RF1 (BioGRID) [PMID 32296183]; SIAH1 (BioGRID) [PMID 25416956, 28514442, 32296183, 33961781]; SIAH2 (BioGRID) [PMID 28514442, 33961781]; SMAP1 (BioGRID) [PMID 32296183]; SNRPB (BioGRID) [PMID 32296183]; SNRPC (BioGRID) [PMID 32296183]; SOX5 (BioGRID) [PMID 25416956]; SP4 (BioGRID) [PMID 25416956, 32296183]; SRPK2 (BioGRID) [PMID 32296183]; TBX3 (BioGRID) [PMID 32296183]; TBX6 (BioGRID) [PMID 32296183]; TCF7L2 (BioGRID) [PMID 32296183]; TFG (BioGRID) [PMID 32296183]; THAP1 (BioGRID) [PMID 25416956, 32296183]; TIAL1 (BioGRID) [PMID 32296183]; TLX3 (BioGRID) [PMID 32296183]; TOLLIP (BioGRID) [PMID 25416956, 32296183]; TPRX1 (BioGRID) [PMID 32296183]; TRIM35 (BioGRID) [PMID 32296183]; TRPM3 (BioGRID) [PMID 33961781]; VAC14 (BioGRID) [PMID 25416956, 32296183].
PRR20B interacts with VENTX (BioGRID) [PMID 32296183]; VEZF1 (BioGRID) [PMID 32296183]; VPS37C (BioGRID) [PMID 32296183]; YPEL3 (BioGRID) [PMID 32296183]; YY1AP1 (BioGRID) [PMID 28514442, 33961781]; ZBTB32 (BioGRID) [PMID 32296183]; ZC3H10 (BioGRID) [PMID 25416956, 32296183]; ZCCHC14 (BioGRID) [PMID 32296183]; ZNF385C (BioGRID) [PMID 32296183]; ZNF488 (BioGRID) [PMID 25416956]; ZNF593 (BioGRID) [PMID 28514442]; ZNF683 (BioGRID) [PMID 32296183].